negative regulation of actin filament bundle assembly
Macaca mulatta, Gene Ontology annotations

Any process that stops, prevents, or reduces the frequency, rate or extent of the assembly of actin filament bundles.

Identifier: GO:0032232
Synonyms: down regulation of actin filament bundle formation; down-regulation of actin filament bundle formation; downregulation of actin filament bundle formation
Parent terms: is a regulation of actin filament bundle assembly; is a negative regulation of cytoskeleton organization; is a negative regulation of supramolecular fiber organization
Regulates: negatively regulates actin filament bundle assembly
Child terms with annotated genes: negative regulation of stress fiber assembly (20)
Aspect: biological process
Evidence codes: IEA electronic annotation

Genes annotated directly (3):
- PFN1 (profilin 1): involved in, IEA
- PRKN (parkin RBR E3 ubiquitin protein ligase): involved in, IEA
- RAB40B (RAB40B, member RAS oncogene family): involved in, IEA

Further genes annotated to more specific terms (19):
RHPN1, WASF2, ARAP1, ARHGAP6, CGNL1, DLC1, OMA1, CLASP1, MYOC, F11R, CLASP2, INPP5K, RHPN2, PHLDB2, PIK3R1, WAS, ARHGEF18, PAK2, ARHGAP28
